# NUDT5

Organism: Homo sapiens
Source: miEAA, miRTarBase mature

microRNAs (23):
hsa-let-7a-5p, hsa-miR-1224-3p, hsa-miR-1236-3p, hsa-miR-1237-3p, hsa-miR-1248, hsa-miR-1250-3p, hsa-miR-1281, hsa-miR-153-5p, hsa-miR-218-5p, hsa-miR-3183, hsa-miR-34a-5p, hsa-miR-4279, hsa-miR-4286, hsa-miR-4433b-5p, hsa-miR-4723-3p, hsa-miR-5193, hsa-miR-6515-3p, hsa-miR-660-3p, hsa-miR-6769b-3p, hsa-miR-6868-3p, hsa-miR-7111-3p, hsa-miR-7977, hsa-miR-877-3p
